intermediate stratum of TTe
Mus musculus (genes given as human orthologs), Harmonizome dataset Allen Brain Atlas Adult Mouse Brain Tissue Gene Expression Profiles

Set type: tissue
Association: gene-tissue associations by differential expression of gene across tissues
Measurement: gene expression by in situ hybridization

High expression (605):
C8orf58, ALDH1B1, SLA, CXCL12, NASP, BUB1B, ZNF839, STYXL2, SSBP3, SLC15A4, SIX5, EZH2, NCOA3, ANKRD45, SLC49A4, RAI14, ARHGEF39, THBS4, SDK2, CCN2, TMEM131L, PCNA, GRIK3, TEDC1, LDHC,
ST6GAL2, TBX2, KPNA2, USF1, ATRIP, GPM6A, NCAPG2, UBE2K, WNT16, STARD5, KCNJ6, GPRC5A, CCND2, HES1, CALHM4, NFIB, ASF1A, SNCA, PIANP, MESP1, CENPE, ZFR, KCTD20, DLC1, PTGER3,
RNASEL, IMP4, PFKP, VPS53, SOX5, YPEL1, AQP8, GATA1, SLC30A10, SEC24D, COX19, WDCP, MCM2, CLEC4A, GNPDA2, BBS1, KRT15, ARHGAP25, SEPTIN2, NUDT16, STMN1, PPID, TRIM40, GNG12, ST3GAL1,
PCSK5, LOC100506944, BAK1, ENTPD8, TP53INP1, NTAQ1, GREM2, GJB4, FANCD2, MMP7, TARBP2, GAL3ST2, CDH13, GPBP1L1, B3GALT2, SEMA4B, ARX, PHF13, ARID3B, NAB1, THRA, ADGRF1, KIAA1217, SLC35F1, ACBD4,
SERPINA12, PFDN4, DCUN1D3, SLC26A3, TCP1, NDUFC2, AKR1C3, GRK3, IGSF21, EIF4A1, TCF3, AMBP, SH2D6, C1QTNF3, SLC25A29, CHIT1, PRC1, LTO1, LMNB1, SLCO1A2, PGAM5, DENND1A, BCORL1, TTC38, PCDHA12,
CTC1, TPX2, MORN4, DAPP1, CFP, VAMP2, SLC25A34, PTGS1, CLHC1, ISG20L2, PDGFC, CCN3, ZBED5, CEP68, WASF3, AIPL1, ADAM10, TOP2A, CFD, PRRT3, SCP2D1, HAO2, TLE4, H2AC4, USP37,
MBTPS2, C18ORF21, IL31RA, GPR65, SLC25A13, LYZL4, RNF186, TRIM21, MED11, MEFV, GAREM1, HOXD4, FIGLA, DRAXIN, SRARP, CDK13, IFIT1, SLC35F4, BMP3, FLNA, AAMP, HIVEP1, TYSND1, SEPTIN12, ELP5,
RIMS4, TMEM69, MYO3A, TBR1, RRM2, EPN2, CCDC185, NAGS, CDC27, PHF24, NMRK2, LOC646862, MORC4, VHL, PKP4, UAP1, USP35, HS3ST2, MBIP, IL4I1, OC90, PRNP, EID1, CDH2, DCAF13,
KCNMB4, NIPAL3, ARPC1A, ERN1, BEX1, MGA, GTF2H3, TRMT61A, SP8, DYNLL1, CDKL3, MDGA2, TNFRSF19, CDC25C, TBC1D14, ZMYND19, STOX1, ABCB10, PI4KA, SURF4, WDR12, PIWIL2, NEDD9, COL12A1, RPP40,
GKN1, PTP4A1, LRP4, ME3, MCM6, TEX22, PTPN1, PSME4, FUT9, MED10, COX15, TJAP1, RNF183, ETS2, MTMR6, SYT5, POLD1, FAM91A1, CTSG, RAB23, SGTB, LIPT1, SMYD3, PRG3, KCNG2,
CLEC5A, PDE1A, BMP2, CCNA2, LRCH4, RPS19BP1, GTF3C1, LACTB, TMEM63C, LARGE2, MAGEB18, LINS1, MAF1, CST6, LMOD3, CSN3, TMEM40, CPSF1, TNFRSF13C, CERCAM, PDAP1, CHMP6, MATCAP1, ARMC8, PPT1,
PIK3IP1, MTX2, ZBTB33, STXBP2, PPIL1, HSPA1L, TOMM40, PLEKHA2, FBXW4, NAT10, CCL5, SEPHS1, POU3F4, GLRA2, PSMD2, PRSS35, FAR1, ERI1, FMO2, NCKAP1, RCVRN, CNTN1, UNC93A, MCTP1, WDR19,
NDST3, RBM12B, RAB26, PKN1, SOX4, SYT7, TFPI2, GPR15, DOC2A, FBXO48, FBXL2, CCNJ, TMEM175, PPP1R14B, SLC9B1, FAM3C, DSCAML1, L3MBTL1, CSE1L, RASAL1, SMC4, TACC3, MAN2B1, CTDSP2, RACK1,
SLC39A2, NAPB, KLHL10, ST3GAL5, COL6A1, RPL7L1, FBXL18, E2F5, NDUFB9, HNRNPAB, DCX, NDFIP1, MMP21, LDLRAD3, TBC1D8, GRK6, PDIA2, GPR176, PSMA8, AFG2A, CIMAP1C, GBP3, ADNP, DENND4A, FGF14,
FOXM1, TMTC2, ADAMTS18, GUF1, DLX2, OR1B1, ROCK2, STX7, OGFRL1, COG3, PEX26, SERAC1, IVNS1ABP, MADD, ZNF729, SSTR4, MKRN2OS, UCHL3, NLRP3, GADD45G, PNMA2, MMP16, AP2S1, PAMR1, ADD1,
ZDHHC17, TOP2B, RAD50, NCOA5, KLHL21, KIF20A, ACTG1, INTS7, SGIP1, CEMIP2, ASPM, RAB39B, CDH11, FBXO47, IL5RA, KREMEN1, SYNGR1, CNTROB, ROGDI, CTTNBP2NL, HPCAL4, CEP192, TMEM240, PXK, USP34,
SULF2, WDR37, LGALS12, SLC22A25, TMED1, TP53, ZNF800, SH3RF1, OR1Q1, RNPEP, LRP2, SIRPB1, BECN1, SLC30A5, CNRIP1, GATC, KCNG1, GTPBP4, EPHB6, DLG2, THSD7B, TMEM74, CRYM, IL5, ARPC3,
NEUROG2, DEDD, ABCC6, ADCK5, CRISP2, ELL3, CACNA1D, TAF9, CPE, ZWILCH, IL11RA, WNT7B, RASGEF1A, NUDT22, CDIPT, NFYA, VOPP1, DLGAP5, GNB3, PIK3C2A, RTN3, RPL5, ZKSCAN1, JPT1, LANCL2,
STK10, DNTT, FXYD5, SCRT2, PNRC1, PTK7, PLPPR5, USF2, CEP89, INTS15, METTL2A, AFDN, ZMYND11, CXADR, KAT6A, CCNYL1, KCNIP3, ZFR2, PLEK, SUB1, MYEF2, MARS2, BTBD7, GALNT18, PEMT,
TBC1D12, CA11, RGS11, DCUN1D5, RWDD2A, TMEM245, IGF1R, XPC, A3GALT2, IPO5, PHKA2, MAP1B, GINS1, UBN1, SF3B2, OR1L6, ADAM12, KHDRBS3, RHBDL3, GRIP1, PODNL1, FGF17, SF3B1, CXCR4, GCC1,
TOX, EPOR, AP3M2, ATXN10, H2AC25, PRICKLE1, TMEM150A, PCDHA13, TBC1D24, CPLX3, GUCY1B1, CYRIA, TMEM126A, BRF2, EVI5, TAFA2, TULP3, EGFR, PCDHA11, NSG2, MMS22L, ATP6AP2, TSGA10, GPC2, TUB,
STRA13, ULK4, MED13L, COX7A1, POLR2F, CHAC1, MLLT11, CKAP2, DRG1, SLC1A2, LONP1, HNRNPU, NT5DC1, TOLLIP, SMURF2, NPY, HOOK1, ADAMTS13, SIGIRR, SBF2, TIPE1, WDHD1, HEATR1, GRM3, MTMR3,
DIP2B, KDM3A, L3HYPDH, SOX11, BTAF1, DPP4, CAMK1, ZNF14, SERTAD2, LSP1, MYL6, C17orf58, NTPCR, CNOT6, ROCK1, FAM117B, SLC41A1, PPME1, MMP17, CDCA3, NFE2L3, MAS1, OR10W1, UBQLN3, C11orf91,
PCNX2, OCEL1, ARHGEF7, SLC4A10, TAS2R13, SH2D5, BMERB1, FBXL14, WDR25, SPEM2, FUBP3, IST1, PTPRN2, ATP1B4, WDR47, PTPRU, TNPO3, SMARCA1, CHRNA5, H2BW2, MRGPRD, MAP3K2, ACOT1, CRYBG3, SAPCD2,
TOB1, UBALD2, SLC6A7, SEPTIN7, PPP1R1B

Low expression (547):
MTBP, SMC1B, SLCO4A1, CSRP3, ANGPT2, RNASE6, GOLT1A, ACKR4, MAP7D3, ERBB2, ZNF175, SCFD2, CD36, KANK2, YARS1, GNAT3, SLC35G1, BRAT1, IFNG, DCPH1, CYP39A1, ACADVL, AIFM1, TAT, SDR42E1,
GBP4, OVCH2, KRT34, EPHX3, PKLR, ARTN, ACAP1, HDAC10, NUDT12, NUDT5, TM4SF4, LYRM1, PFDN2, DIABLO, BIRC7, SAMD15, UBQLNL, SLC27A2, HGSNAT, SPG7, ADGRG3, DDX60, IKBKB, SEPTIN6, DCUN1D1,
VAMP8, NDRG3, MRPS2, SLC52A2, MCAT, LIM2, PSMB3, DTNBP1, TIMM17B, FGF1, TMIGD1, MLXIPL, RSRC1, SLC3A1, TTC34, PTRHD1, CSAD, NUPR2, MID1IP1, CFAP57, MPL, NRG3, POLE3, AFP, SELENOO,
CCNO, IZUMO3, SEC16A, TPD52L2, PRDM9, BPHL, LRRC56, MEAF6, MTA3, FSTL3, NOTCH4, RASSF8, CYTL1, GZMK, PPP1R14D, CLRN1, FCER1A, SH2B2, DGCR2, SEC11C, HELB, PARP16, STOML2, ACER2, LSMEM1,
DUS1L, PNPLA3, CCKAR, DACH1, SGO1, ABHD11, STOML3, SOX21, OR52J3, CAVIN2, TMT1B, CITED1, CD70, ACE, TMEM258, TRAPPC3, GPATCH2, TMX4, CASTOR2, SLC34A2, PGAP6, SACK1H, PTGIS, AGMAT, RHBDF2,
TPD52L3, GAL3ST4, FAT1, SCEL, RPP14, PPAT, CTSW, SLC16A6, RABEP2, FMN1, DAZ2, SNRK, CD8B, CCDC68, MEDAG, PRR32, DOK7, CCDC127, APOA4, FRRS1, PALM2AKAP2, CDH1, TTLL7, CADPS, TCEAL9,
FSD2, NID2, ANKRD29, E2F2, FOXH1, CCDC63, NLRP5, GADD45A, SDSL, ZNF358, UBA3, VARS2, AOAH, PNPLA7, HIPK4, IGFALS, TARM1, TRAM1L1, MRGPRF, G6PC2, SYVN1, SPRY1, FBXO44, GPR157, PLSCR3,
GCGR, C6orf163, SAMM50, PGCKA1, GTF2A1L, GPLD1, APBB1, PPARG, VAMP1, MEOX1, CFAP206, SPEF2, WDR55, HHIPL2, ATP6V1B2, UGT2A2, HSPB6, ASAH1, STC1, GADD45GIP1, ATP13A4, ACSS3, CLDND2, GDAP1L1, ARRDC1,
PIGT, PABPC4L, DPY19L2, FNDC3A, KIF16B, BTBD2, PLEK2, RPS6KA6, AJUBA, IRX1, HAS3, FAM76B, ITPKB, ICE2, YIPF6, ADAMTS14, CFAP276, SCN11A, FZD9, OTUD7B, ETFA, RAB17, HES7, ITK, DLX5,
CAVIN1, TIMM8A, INTS9, ZCCHC7, HES6, ASPH, TSPAN9, CAB39, CNBD2, FNDC10, CYSLTR1, APAF1, MPZ, IL6ST, EMB, LRRC8B, NAGPA, NAXE, NAA15, SINHCAF, CLDN10, OPTN, TRIM29, ZFP37, NOX3,
COX4I1, DNAJC27, DDRGK1, ABCB4, MRPL47, DDO, AP5Z1, RHCG, TMEM145, ALS2, GCK, SLC22A8, ERCC3, PRLR, POLL, GAS2, COMMD5, TMEM38A, EDN3, UPP1, EDA2R, MARCHF2, LCAT, OTOG, PGD,
HNF1B, MROH1, TNNI2, LOC101928761, ODF2, C1orf116, SIGMAR1, HOXA3, LASP1, GIMAP6, TMC7, LIPM, SLC7A10, TBC1D25, KCNE2, AARS1, CUBN, COL1A2, ADPGK, MYORG, TSSK3, IL1R1, PLCE1, YWHAZ, ATG2A,
DEPTOR, SCN9A, LEPR, DMC1, CLTA, SOAT2, HAPLN4, HSPB1, KICS2, HOXD3, SIRT5, PHKB, TSFM, PPCS, TRMO, LAT, PTRH1, TRAF2, CPLANE1, EMILIN2, MTHFS, OPA3, AIRE, NFKBIE, PTGIR,
PTPRCAP, ABCC1, CYREN, UBAC1, AREG, RPL27, FBXO21, SPTA1, DNAJC1, ARMC3, CBR1, CCDC13, HEPACAM2, CARD9, TMEM160, ZNF780A, RAF1, MORN2, M6PR, EML4, PLA2G5, HS6ST1, CSRNP1, MME, PAM16,
EGFL8, FBLN1, ROMO1, TMEM154, SPA17, ZCWPW2, OPLAH, VPS26C, DUSP28, CD40, RNF115, MPP4, DCDC2, LRRCC1, RNASE2, AMPD2, SCX, VPS18, SPMIP8, C2orf68, STARD10, PGM3, LAMA3, CCDC92, CBLN1,
RAB4B, SDF4, CROT, LIAS, CABLES1, RASIP1, HOXA5, UBE2F, GPR151, CNOT4, UVRAG, RAB9B, TMEM184C, FRG1, ZNF566, LAX1, GJD4, EFEMP1, NUP42, HMG20B, TTC24, FADD, GCNT3, PSMD4, TAF13,
PSKH1, JSRP1, CHCHD5, TOM1L2, SNRNP25, PFN3, LZIC, PRMT7, SNX9, CDYL, TCERG1, GRXCR1, CDH20, PRELID2, CMTM3, RBM15B, TVP23A, NDUFB3, ZSCAN5B, OR2B11, CCT3, TRIM25, RNF185, ZNHIT6, SLCO5A1,
HPS6, MRPS18B, TRIM28, PTAFR, EFCAB9, ZSWIM8, PLCB2, INPP1, SLC9D1, GRAP2, GCA, UEVLD, LTBP3, RORA, MAST1, C5orf52, RNF170, THUMPD2, TKTL2, CLEC6A, GINS4, APLP2, CEP162, TXNDC8, IMPG1,
REEP4, CCDC22, SPAG1, MLEC, SLC4A2, PRR15, ARHGAP30, PCTP, HTRA2, LRMDA, PCDHB16, SBSN, DCPS, ZDHHC12, ATL3, ANGPT1, FLII, RBM38, ASAH2, PIGZ, SLC51B, MGP, IP6K3, FBXL21P, HCN2,
CASP7, MEPE, FBXO2, ADM, MCF2, NEMP1, IL12RB2, EPHX1, LAMA1, COX18, BMP6, GRHPR, AMACR, TSGA10IP, GJD2, APLNR, SCGN, ABAT, SPARCL1, MEIOB, LEMD2, MYBPC2, ZNF606, ABRAXAS2, LTB4R,
CLCN6, SLC41A3, SLC23A2, TIGD5, MAP3K13, GREB1, UGT1A3, FOXN2, HEATR5A, ZFHX4, ASGR1, EPHB2, TBC1D32, IGFBP2, HECTD2, COLGALT2, DRAP1, SLC39A14, PSMF1, ATMIN, NFKBIB, GSTM4, CREB3L3, DCAF17, FOXD2,
ACSBG1, TMEM97, ARHGAP24, LRRC75B, ATP4A, CMAS, CRYBB1, BTBD9, NUMA1, CANT1, IL2RA, CYCS, SNX31, TCAF2, GPC6, LPIN1, VTI1A, NCR1, IL33, CNTLN, GPN1, POMC
